proliferative vasculopathy and hydranencephaly-hydrocephaly syndrome
Saccharomyces cerevisiae S288C, Alliance of Genome Resources disease annotations

A syndrome characterized by hydranencephaly, glomeruloid vasculopathy of the central nervous system and retinal vessels, diffuse clastic ischemic lesions of the brain stem, basal ganglia, and spinal cord with calcifications, and fetal akinesia with arthrogryposis that has material basis in homozygous or compound heterozygous mutation in the FLVCR2 gene on chromosome 14q24.3.

Identifier: DOID:0111666
Synonyms: cerebral proliferative glomeruloid vasculopathy; encephaloclastic proliferative vasculopathy; EPV; FLVCR2-related condition; Fowler syndrome; Fowler vasculopathy
Parent terms: is a autosomal recessive disease; is a syndrome; is a hydranencephaly
Evidence codes: ISS sequence or structural similarity

Associated genes (1):
- HNM1 (Hnm1p): implicated, ISS based on FLVCR2 (Hsa) PMID:38302740
